MICOS complex
Mus musculus, Gene Ontology annotations

Mitochondrial inner membrane complex involved in maintenance of crista junctions, inner membrane architecture, and formation of contact sites to the outer membrane. In Saccharomyces cerevisiae the complex has six subunits: MIC10, MIC12, MIC19, MIC26, MIC27, and MIC60.

Identifier: GO:0061617
Synonyms: Fcj1 complex; MINOS complex; mitochondrial contact site and cristae organizing system; MitOS complex
Parent terms: is a inner mitochondrial membrane protein complex
Aspect: cellular component
Evidence codes: IBA biological aspect of ancestor; IEA electronic annotation; ISO sequence orthology; ISS sequence or structural similarity

Genes annotated directly (9):
- Micos10 (mitochondrial contact site and cristae organizing system subunit 10): part of, IEA
- Micos13 (mitochondrial contact site and cristae organizing system subunit 13): part of, ISS; IBA; IEA; ISO
- Chchd6 (coiled-coil-helix-coiled-coil-helix domain containing 6): part of, IEA; ISO
- Dnajc11 (DnaJ heat shock protein family (Hsp40) member C11): colocalizes with, ISO
- Immt (inner membrane protein, mitochondrial): part of, IBA; IEA; ISO
- Apoo (apolipoprotein O): part of, IEA; ISS; IBA; ISO
- Chchd10 (coiled-coil-helix-coiled-coil-helix domain containing 10): part of, ISO
- Apool (apolipoprotein O-like): part of, IEA; IBA; ISO
- Chchd3 (coiled-coil-helix-coiled-coil-helix domain containing 3): part of, IEA; IBA; ISO
